Organism: Homo sapiens
Source: TFLink, small- and large-scale evidence

Targets (1959):
AAR2, AARS1, AARS2, AASS, ABCA10, ABCA7, ABHD12, ABI3BP, ABLIM1, ABR, ABRACL, ACAA1, ACACB, ACADVL, ACAT2, ACBD4, ACBD7, ACCS, ACOX1, ACSL3, ACSL4, ACTMAP, ACTR1A, ACTR3B, ACTRT3,
ADA, ADA2, ADAM10, ADAM22, ADAM23, ADAMTS17, ADAP2, ADARB1, ADCY10, ADCY7, ADORA2A, ADPGK, ADRA1A, AGAP1, AGFG2, AGK, AGR2, AHCYL2, AHSA1, AIFM1, AIG1, AIPL1, AKAP7, AKR7A2, AKT2,
AKT3, ALAS1, ALDH1A2, ALG10B, ALG8, ALOX15, ALOXE3, ALPL, AMN1, AMOT, AMOTL1, AMPD1, ANAPC13, ANAPC16, ANAPC5, ANAPC7, ANK1, ANK2, ANK3, ANKLE2, ANKRD11, ANKRD13A, ANKRD13C, ANKRD17, ANKRD2,
ANKRD34A, ANKRD36B, ANKRD40, ANKS1B, ANO8, ANP32E, ANXA1, ANXA11, ANXA2, AOX1, AP2B1, AP2S1, AP3S2, APBA3, APELA, APLP1, APLP2, AQP7, ARB2A, ARF6, ARHGAP1, ARHGAP21, ARHGAP24, ARHGAP33, ARHGAP4,
ARHGAP8, ARHGEF12, ARHGEF2, ARHGEF26, ARID1A, ARID1B, ARID4A, ARID5B, ARIH1, ARL13B, ARL14EPL, ARMC3, ARMCX6, ARMH3, ARMH4, ARPC5, ARPP19, ARVCF, ASB4, ASCC1, ASF1B, ASIP, ATE1, ATF2, ATG2B,
ATG5, ATL2, ATM, ATOSA, ATP13A3, ATP2B4, ATP2C1, ATP5F1A, ATP5IF1, ATP5MC2, ATP5MC3, ATP5MG, ATP5PF, ATP5PO, ATP6V1G2, ATP6V1G2-DDX39B, ATP8B1, ATP8B4, AUNIP, AURKA, AURKAIP1, B3GALNT2, B4GALT3, B4GALT4, B4GALT6,
B4GAT1, B9D1, BACE2, BACH1, BAG6, BAHCC1, BAIAP2, BAP1, BAZ2B, BBS10, BBS4, BBX, BCAP29, BCAR3, BCAS3, BCL10, BCL2, BCL9, BHLHE41, BIRC5, BIRC6, BIVM, BLMH, BLTP1, BMAL2,
BMF, BMS1, BOLA1, BORCS7, BORCS7-ASMT, BPNT1, BPNT2, BRD3, BRF2, BRI3BP, BRINP2, BSG, BSPRY, BTBD10, BTBD19, BTBD8, C11orf91, C11orf96, C12orf76, C14orf93, C17orf58, C17orf75, C18orf54, C1D, C1orf174,
C1QBP, C21orf58, C22orf31, C2CD3, C9, CACHD1, CACNA1A, CACNA2D1, CACNG8, CADM1, CALCOCO2, CALCR, CALD1, CALHM5, CALM1, CALM2, CALM3, CAMKK1, CAMLG, CAMTA1, CAND1, CANT1, CAPN2, CAPS2, CAPZA2,
CATSPERG, CBLL1, CBLN3, CBR3, CBX4, CBX5, CBX6, CBY1, CC2D1B, CCAR1, CCAR2, CCDC159, CCDC177, CCDC28A, CCDC3, CCDC30, CCDC60, CCDC77, CCDC80, CCDC87, CCDC88A, CCDC88C, CCDC97, CCL27, CCL3,
CCNB1IP1, CCNDBP1, CCNF, CCNI, CCNI2, CCNJL, CCNL1, CCNL2, CCPG1, CCS, CCT7, CD164, CD2BP2, CD55, CDC16, CDC20, CDC27, CDC42SE1, CDC5L, CDCA2, CDH10, CDIPT, CDK12, CDK17, CDK4,
CDK5RAP1, CDKAL1, CDKL1, CDKL5, CDKN1B, CDO1, CEACAM21, CEBPG, CELF1, CELF4, CELF6, CELSR2, CEMIP2, CENPF, CENPH, CEP120, CEP250, CEP55, CEP57L1, CEP70, CEP76, CEP89, CEP95, CES3, CFAP119,
CFAP161, CFAP206, CFAP298, CFAP298-TCP10L, CFAP52, CFLAR, CH25H, CHCT1, CHD1, CHD9, CHEK1, CHFR, CHMP1B, CHTOP, CIBAR1, CIMIP5, CIRBP, CITED2, CKAP5, CLASP1, CLASP2, CLDN5, CLDND1, CLEC4G, CLIC2,
CLIC4, CLINT1, CLIP1, CLK2, CLPX, CLSPN, CLUH, CLUL1, CMC2, CMTM7, CMTR2, CNGB1, CNIH3, CNIH4, CNPY4, CNRIP1, COA1, COA6, COG1, COG6, COG7, COIL, COL13A1, COL19A1, COMMD10,
COMMD6, COMMD8, COPS3, COPS4, COPS5, COPS7B, COPS8, COQ10A, COQ3, COQ8B, CORO2A, COX16, CP, CPE, CPEB4, CPED1, CPNE8, CPSF2, CREB1, CREBL2, CRHR1, CRIPTO, CRLS1, CSDE1, CSE1L,
CSGALNACT1, CSMD3, CSNK1E, CSNK1G3, CSNK2B, CSPP1, CSRNP3, CSRP2, CSTF2T, CSTPP1, CTC1, CTDNEP1, CTDSPL, CTNNA3, CTNNBL1, CTNND1, CTPS1, CTSD, CTXND1, CXCR4, CYB5R3, CYP4X1, CYTH1, DAB1, DAB2,
DAP3, DAPP1, DAXX, DAZAP1, DBI, DCAF12, DCLK2, DCP1A, DCPH1, DCPS, DCTN1, DCTPP1, DDAH2, DDX18, DDX21, DDX27, DDX41, DDX46, DDX47, DDX52, DDX56, DEFB126, DEGS1, DENND1C, DENND4C,
DENND5A, DENND5B, DEPP1, DGKA, DHFR, DHPS, DHRS3, DHX30, DHX38, DIPK1B, DIS3L, DISC1, DKC1, DLEU1, DLG1, DLG3, DLGAP3, DLK2, DLL3, DLST, DLX4, DLX6, DMAC2L, DMAP1, DNAH11,
DNAH2, DNAJA4, DNAJB11, DNAJB12, DNAJB4, DNAJC10, DNAJC14, DNAJC2, DNAJC25, DNAJC25-GNG10, DNAJC6, DNAJC9, DOCK7, DOK1, DPAGT1, DPF2, DPP8, DR1, DRC8, DRG2, DROSHA, DST, DSTYK, DTNA, DUS1L,
DUSP10, DUSP11, DUSP14, DUSP6, DYNC1H1, DYNC1I2, DYNC1LI1, DYNC1LI2, DYNLT4, DYRK1A, DYRK2, DYRK4, DZANK1, DZIP1, E2F7, ECH1, ECI2, ECPAS, EEF2, EFCAB13, EFCAB14, EFCAB7, EFHC1, EFNA1, EGFR,
EGLN2, EIF2AK3, EIF2B3, EIF2S3, EIF3F, EIF3H, EIF3K, EIF4A1, EIF4G2, EIF4G3, EIPR1, ELAPOR2, ELK3, ELP5, EMC6, EMC9, EME1, EML2, EMSY, EMX2, ENAH, ENC1, ENOSF1, ENOX2, ENPP3,
ENTREP3, EOLA1, EP400, EPAS1, EPB41L2, EPB41L3, EPC1, EPCAM, EPHA7, EPM2AIP1, EPS8, ERAP2, ERBB2, ERCC4, ERCC5, ERCC6, ERP44, ERVK3-1, ESD, ESM1, ESRP1, ESYT1, ESYT2, ETHE1, ETV1,
ETV2, EXD3, EXO1, EXOC4, EXOSC3, EXPH5, EYA1, EYA4, F8, FA2H, FAABTP, FAAP24, FABP1, FADD, FAM110A, FAM114A2, FAM117A, FAM131C, FAM13A, FAM13B, FAM184A, FAM222B, FAM228B, FAM241B, FAM43A,
FANCE, FASTKD5, FAT3, FATE1, FBXL12, FBXL18, FBXL2, FBXL3, FBXL7, FBXO15, FBXO46, FBXO9, FBXW7, FCRLA, FECH, FEM1A, FEM1B, FGD2, FGF5, FGR, FKBP7, FKBP8, FMC1, FMO4, FNDC3B,
FNIP2, FOXB1, FOXG1, FOXO1, FOXP1, FRA10AC1, FRMD4B, FRMD6, FRMD8, FSIP1, FSTL4, FUBP3, FUZ, FXR1, FXYD1, FZD3, FZD4, G2E3, G3BP2, GAB1, GABARAPL1, GABPB2, GABRB3, GADD45A, GADD45B,
GADD45GIP1, GALNT3, GALNT5, GALNT9, GAPVD1, GAS1, GAS2L1, GAS7, GATAD2B, GBA1, GCAT, GCDH, GCHFR, GCNT2, GDE1, GEMIN2, GFM1, GFM2, GFRA3, GGN, GGNBP2, GIN1, GIT2, GJA9, GK,
GLE1, GLG1, GLI3, GLIPR1, GLIPR1L1, GLIS2, GLRX2, GLRX3, GMNN, GNB5, GNPTAB, GOLGA7, GOLGA8A, GORASP2, GPA33, GPALPP1, GPANK1, GPATCH8, GPBP1, GPBP1L1, GPC2, GPR137, GPR156, GPR85, GPRC5C,
GPRIN3, GRIA2, GRIN1, GRM3, GSAP, GSC, GSK3A, GSPT1, GSTCD, GTF2B, GTF2F2, GTF2H4, GTF2I, GTF3C5, GTPBP3, GZMK, H1-2, H2AC12, H2AC6, H2BC15, H2BC26, H2BC4, H3C1, H4C1, HACL2,
HAGH, HAPLN2, HAS2, HAUS6, HBP1, HDAC3, HDAC5, HDGFL2, HDGFL3, HEATR1, HEATR6, HECTD1, HECTD4, HELZ, HERC4, HERPUD1, HES1, HEXB, HEXD, HEXIM1, HEY1, HHIPL2, HIF1AN, HIGD2B, HIP1R,
HIVEP3, HK1, HMBOX1, HMGA1, HMGCL, HMGCR, HMGCS1, HNRNPA3, HNRNPF, HNRNPH3, HNRNPL, HNRNPM, HOMER1, HOXA13, HOXA3, HOXA9, HOXB3, HOXB8, HOXC4, HOXC5, HOXC9, HOXD11, HP1BP3, HS2ST1, HS3ST3B1,
HS6ST1, HSD17B4, HSPB6, HSPB8, HSPBAP1, HSPH1, HTATSF1, HTR3A, HYAL1, HYI, IAH1, IARS2, IDI1, IFIT5, IFNL2, IFNL3, IFNW1, IFT38, IFT52, IFT56, IFTAP, IGF2BP1, IGF2BP2, IGFBP7, IGFL4,
IGLV1-47, IGSF10, IK, IKZF2, IL20, IL22, IL6ST, IMP3, IMPA2, IMPACT, INCENP, INHA, INO80B, INO80B-WBP1, INO80C, INPP4B, INPP5K, INSIG2, INSYN2B, INTS11, INTS12, INTS14, INTS4, INTS5, INTS7,
IPO13, IPO4, IPO7, IQGAP2, IQSEC2, IQUB, ISOC2, ITGA10, ITGA4, ITGA8, ITGA9, ITGB3BP, ITPKC, ITPR3, ITPRID2, ITPRIP, ITSN1, JADE3, JAM3, JMJD1C, JMJD4, JMY, JOSD1, JPH1, JRK,
KANSL1, KANSL2, KAT6B, KAT7, KATNA1, KBTBD4, KCNB1, KCNJ12, KCNK1, KCNMB1, KCNRG, KCTD1, KCTD10, KCTD14, KCTD20, KCTD5, KCTD6, KDM1A, KDM1B, KDM2B, KDM5A, KDM8, KDSR, KHNYN, KIAA0232,
KIAA0586, KIAA0825, KIAA1217, KIAA1755, KIAA1958, KIDINS220, KIF13A, KIF18B, KIF1B, KIF24, KIF9, KIZ, KLB, KLF5, KLHDC1, KLHL13, KLHL15, KLHL2, KLHL20, KLHL27, KLHL3, KLHL41, KLRC2, KNTC1, KPNA2,
KRT7, KSR1, LACTB2, LAMA3, LAMA4, LAMB1, LARP7, LATS1, LCA5L, LCORL, LDAF1, LGALS3, LGR6, LHFPL5, LIFR, LIMA1, LIPI, LIX1, LLPH, LMBR1, LMNTD1, LMO1, LNPEP, LNX1, LOC645967,
LONRF1, LPIN3, LRBA, LRP3, LRRC1, LRRC17, LRRC49, LRRC52, LRRC8D, LRRFIP2, LRRTM3, LSM4, LSMEM1, LTN1, LTV1, LUC7L2, LUC7L3, LURAP1, LY6K, LYRM7, LYST, MACF1, MAF, MAFB, MAFK,
MAGEA11, MAGEA8, MAGI2, MAML3, MAN2A2, MAN2C1, MANSC4, MAP1A, MAP2K4, MAP2K5, MAP3K9, MAP4K1, MAP9, MAPDA, MAPK3, MAPK4, MAPK7, MAPRE3, MARCHF10, MARCKS, MAST3, MBTPS2, MC1R, MCC, MCCC2,
MCEE, MCPH1, MCRS1, MCTP1, MDGA1, MDM2, ME1, MECOM, MED13, MED15, MED23, MED25, MED29, MEF2C, MEGF8, MEIS2, MEIS3, MEN1, MEOX1, METTL15, METTL25B, METTL27, METTL2A, METTL2B, MFAP3,
MFF, MFHAS1, MFSD11, MFSD6, MGAT4A, MGRN1, MIA2, MIA3, MICOS10, MICOS10-NBL1, MIDN, MIEF2, MITD1, MITF, MLEC, MLH1, MLLT3, MLYCD, MMP15, MMP24, MMS19, MN1, MNAT1, MORC4, MORF4L2,
MOSPD2, MOSPD3, MOV10, MOV10L1, MPC2, MPHOSPH6, MPHOSPH9, MRM2, MRPL15, MRPL27, MRPL3, MRPL30, MRPL34, MRPL35, MRPL36, MRPL39, MRPL44, MRPL54, MRPS12, MRPS14, MRPS15, MRPS18C, MRPS33, MRPS7, MRTFA,
MSANTD3, MSH3, MSH5, MT-ND3, MT-ND4, MT-ND4L, MTERF4, MTF2, MTMR4, MTMR6, MTOR, MTR, MTRFR, MTUS1, MTX2, MVB12A, MX1, MYCBPAP, MYD88, MYEF2, MYL12B, MYO10, MYO1D, MYO1H, MYO9A,
MYOF, MYOM2, MYOZ3, MYRFL, N4BP1, N4BP2L2, NAALADL2, NADK, NADK2, NALCN, NANOS3, NAP1L4, NARS1, NAXE, NBEA, NBPF1, NCAM1, NCKAP5L, NCOR2, NDEL1, NDUFA12, NDUFA2, NDUFA5, NDUFAF2, NDUFB9,
NDUFS3, NDUFS6, NDUFV2, NDUFV3, NECAP2, NEDD4, NEDD4L, NEIL1, NEK3, NEK4, NEO1, NEU1, NFAT5, NFATC4, NFE2L2, NFIB, NFIX, NFKB1, NFKBIL1, NFYC, NHLRC3, NICN1, NIPAL4, NKAP, NKRF,
NKTR, NLGN1, NMB, NME2, NME5, NME7, NMNAT2, NMRK1, NOB1, NOG, NOL10, NOP16, NOTCH4, NOXA1, NPAS3, NPEPL1, NPEPPS, NPM3, NPR1, NR0B2, NR1H2, NR2F1, NR3C1, NR5A1, NRBP1,
NRDC, NRF1, NRG2, NRG4, NSA2, NSL1, NSMF, NSUN4, NSUN5, NSUN6, NT5C3A, NT5E, NTN4, NUBP1, NUDCD3, NUDT15, NUDT19, NUDT21, NUF2, NUFIP1, NUP133, NUP188, NXN, OBSL1, OCEL1,
OCRL, ODF2L, OGT, OLFML3, OPTN, OR7D2, ORAI1, OS9, OSBPL7, OSBPL8, OTOA, OVGP1, OXCT1, P2RX4, P3H2, P4HA1, PA2G4, PACS1, PAFAH2, PALLD, PALM2AKAP2, PALS1, PANK1, PAPOLA, PAPOLG,
PAQR3, PARD3, PARK7, PARP11, PARP16, PARP6, PASK, PATJ, PAWR, PAXBP1, PBLD, PBX1, PCBD2, PCBP2, PCBP3, PCBP4, PCDH9, PCDHA10, PCLAF, PCM1, PCNX1, PCNX2, PCSK1, PCSK6, PCYOX1L,
PDCD10, PDCD6, PDE4B, PDE4D, PDE4DIP, PDE7B, PDGFC, PDIA3, PDLIM3, PDP2, PDXDC1, PDZD2, PDZRN3, PELI2, PEX19, PEX39, PEX6, PFAS, PFDN1, PGAP1, PGBD3, PHACTR2, PHACTR3, PHC2, PHC3,
PHF11, PHF12, PHF7, PHIP, PHKB, PHYKPL, PIAS1, PIAS2, PIAS4, PIERCE2, PIGL, PIK3C3, PIK3CA, PIK3R1, PIM1, PIP4P1, PISD, PITX1, PKIB, PKM, PKN1, PLA2G1B, PLA2G4C, PLAAT3, PLCD4,
PLCE1, PLCG1, PLCH2, PLCXD1, PLCXD2, PLEKHA7, PLEKHG2, PLEKHM3, PLPP3, PLS3, PLXDC1, PMEL, PMVK, PNKD, PNPLA6, POGLUT3, POLR3A, POLR3E, POU6F1, PP2D1, PPARA, PPARGC1B, PPBP, PPEF1, PPFIBP1,
PPHLN1, PPIP5K2, PPM1N, PPP1R11, PPP1R12A, PPP1R12B, PPP1R21, PPP1R42, PPP1R7, PPP2CB, PPP2R2A, PPP4R4, PPP6R1, PPP6R2, PPWD1, PRAF2, PRDM15, PRKAA1, PRKAA2, PRKAG2, PRKD3, PRKG1, PROSER1, PROSER3, PROX1,
PRPF31, PRPF40B, PRPSAP1, PRRT2, PRRT4, PRSS23, PRUNE2, PSAP, PSEN2, PSIP1, PSMA5, PSMB6, PSMC2, PSMD2, PSMD3, PSMD8, PSMD9, PSMG1, PSTK, PTGR3, PTHLH, PTK2, PTPA, PTPN12, PTPRK,
PTPRM, PTPRO, PURB, PWWP3A, PXDC1, PXN, PYROXD1, R3HDM2, RAB10, RAB20, RAB35, RAB3GAP1, RAB3GAP2, RAB4B, RAB5B, RABL6, RAD21, RAD23B, RAF1, RAI14, RALGAPA1, RALGAPB, RANBP3L, RANGAP1, RAP1B,
RAPGEF4, RAPGEF6, RAPGEFL1, RARS2, RASA4, RASA4B, RAVER1, RBBP5, RBL1, RBM24, RBM26, RBM28, RBM39, RBM42, RBM5, RBMS1, RBMS2, RCAN2, RCOR3, RELCH, REP15, REPS1, RERE, REV1, RFFL,
RFPL3S, RFTN1, RFX2, RGS2, RGS22, RGS5, RGS9, RHOBTB3, RHOT1, RIGI, RIMKLB, RINT1, RIPK1, RMDN3, RMI2, RMND1, RMND5B, RND3, RNF10, RNF145, RNF150, RNF187, RNF212B, RNF220, RNF44,
RNF7, RNF8, RP1, RP9, RPA1, RPA3, RPAP3, RPL12, RPL19, RPL22L1, RPL27, RPL28, RPL29, RPL36A, RPL37, RPL39, RPL6, RPLP1, RPS19, RPS19BP1, RPS27A, RPS6KA1, RPS6KA5, RPS6KB1, RPS7,
RPTOR, RPUSD3, RRM1, RSPO2, RSRC1, RTEL1, RTN2, RTRAF, RTTN, RUBCNL, RUFY3, RUNX1, RYR2, S100P, S100PBP, SACM1L, SAMD13, SAMD4B, SAP30, SAR1B, SARS2, SASH1, SATB2, SBK1, SCAF11,
SCAND3, SCN2A, SCN3A, SCN8A, SCN9A, SCYL2, SDHAF3, SDHC, SDR39U1, SEC13, SEC14L1, SEC14L5, SEC22B, SEC23B, SEC61A2, SELENBP1, SEMA3A, SEMA4B, SEMA5B, SENP8, SEPTIN1, SEPTIN11, SERINC3, SERTAD4, SESN1,
SESN3, SETD4, SETD5, SETD7, SETDB2, SF1, SF3A3, SF3B6, SFI1, SFMBT1, SFSWAP, SGK1, SGK3, SGPP1, SGSM3, SH3BGR, SH3GL3, SH3GLB1, SH3PXD2A, SH3RF2, SHF, SIAH2, SIDT1, SIK2, SIM2,
SIPA1L3, SIRAL2, SIRT2, SIX1, SKAP1, SKIC3, SKIDA1, SKOR1, SLAMF1, SLC11A2, SLC13A4, SLC14A1, SLC16A6, SLC1A3, SLC20A1, SLC22A23, SLC22A5, SLC24A1, SLC25A12, SLC25A14, SLC25A35, SLC27A2, SLC27A4, SLC2A11, SLC2A12,
SLC30A10, SLC30A5, SLC30A9, SLC33A1, SLC35B1, SLC35E3, SLC38A2, SLC39A3, SLC39A8, SLC48A1, SLC49A4, SLC61A1, SLC6A12, SLC71A1, SLC7A2, SLC7A5, SLC7A6, SLC8A2, SLC9A1, SLPI, SLX9, SMAD3, SMAD5, SMARCA2, SMARCD2,
SMC4, SMG5, SMG7, SMG8, SMIM10, SMIM10L1, SNAP25, SNAP47, SNAPC5, SNRK, SNRPA, SNRPA1, SNRPB, SNRPE, SNTB2, SNX8, SOBP, SOD2, SORBS2, SORBS3, SORT1, SOWAHA, SOX12, SP2, SPAG1,
SPAG8, SPECC1, SPECC1L, SPEN, SPG21, SPICE1, SPINT2, SPOCD1, SPR, SPRED2, SPRED3, SREBF1, SRRM1, SRSF10, SRSF11, SRSF2, SS18, SSBP1, ST13, ST6GAL1, ST6GALNAC3, ST7, ST7L, ST8SIA4, STARD3NL,
STAT3, STAT6, STEEP1, STK17B, STK35, STK38L, STK40, STMN3, STRA6, STRADA, STRIP1, STRN3, STRN4, STUB1, STUM, STX16, STX16-NPEPL1, STX8, SUB1, SUFU, SUGT1, SULT2B1, SUN1, SUPT16H, SUPT20H,
SURF6, SVOP, SYMPK, SYNGAP1, SYNGR4, SYNM, SYS1, SYT14, SYT3, TACO1, TACR2, TAF10, TAF6, TAF9, TARS1, TARS2, TATDN3, TBC1D19, TBC1D31, TBCCD1, TC2N, TCEAL1, TCERG1, TCF12, TCF3,
TCF4, TCF7L2, TCOF1, TCP11L2, TDP2, TDRD9, TDRKH, TEAD1, TEFM, TEN1, TENT5A, TEPSIN, TERF2, TFAP4, TFIP11, TFPI2, TFPT, THADA, THAP1, THAP10, THAP2, THAP3, THEM4, THOC7, TIAL1,
TIAM2, TICAM2, TIMM21, TIMM44, TIMM50, TIMM9, TIPARP, TJP3, TLCD1, TLE2, TLE4, TLK2, TLL2, TLN2, TLR3, TM2D2, TM7SF3, TMBIM4, TMBIM6, TMCC2, TMCO4, TMED5, TMED7, TMEM109, TMEM117,
TMEM132B, TMEM161A, TMEM161B, TMEM177, TMEM209, TMEM218, TMEM222, TMEM231, TMEM238, TMEM242, TMEM259, TMEM260, TMEM41B, TMEM50A, TMEM59, TMEM69, TMEM79, TMEM87A, TMEM9, TMT1B, TNFSF9, TNKS, TNRC6A, TNRC6B, TOB2,
TOM1L2, TOMM40, TOMM40L, TOP3A, TOP3B, TOR1AIP1, TOX2, TP53I13, TP53RK, TPBG, TPM4, TPP2, TPTE2, TRA2A, TRAPPC2, TRAPPC2B, TRIB1, TRIM2, TRIM21, TRIM38, TRIO, TRIR, TRNAU1AP, TRPV2, TSEN15,
TSFM, TSG101, TSHZ1, TSN, TSPAN33, TSPAN5, TSPO, TTBK1, TTC17, TTC19, TTC21B, TTI2, TTK, TTLL3, TTLL7, TUBB, TUBD1, TULP4, TUT1, TVP23B, TWF1, TXNDC11, TXNDC15, TXNL1, TYW3,
UACA, UBAC2, UBALD2, UBAP1L, UBE2D4, UBE2E1, UBE2I, UBE2M, UBE2N, UBE2Q1, UBE3A, UBE3C, UBN1, UBOX5, UBP1, UBTD1, UCKL1, UGT8, ULBP1, ULK2, ULK4, UMAD1, UMPS, UQCC6, UQCRC2,
URI1, USO1, USP14, USP15, USP30, USP43, USP44, USP47, USP54, USP7, UTP20, UTP25, VARS2, VAV3, VDAC2, VDAC3, VEZT, VGLL4, VILL, VIM, VKORC1, VOPP1, VPS13C, VPS18, VPS25,
VPS26A, VPS4B, VPS51, VPS53, VPS8, VSNL1, VSX1, VTA1, VWA8, WAC, WAPL, WASHC3, WASHC4, WBP11, WDFY3, WDR24, WDR25, WDR26, WDR36, WDR37, WDR4, WDR59, WDR62, WDR7, WDR83,
WDR83OS, WDR87, WDR91, WNT2B, WNT5B, WRAP53, WRAP73, WSB2, WWTR1, XPA, XPO1, XPO5, XPO6, XPR1, XRCC3, XXYLT1, YARS1, YARS2, YBX1, YBX3, YKT6, YLPM1, ZBBX, ZBED8L, ZBTB10,
ZBTB35, ZBTB38, ZBTB4, ZBTB45, ZBTB9, ZC3H13, ZC3H15, ZC3H7A, ZC3HC1, ZCCHC8, ZEB2, ZFHX3, ZFP36L2, ZFP69, ZFYVE21, ZFYVE9, ZKSCAN3, ZMYM2, ZNF121, ZNF165, ZNF184, ZNF213, ZNF217, ZNF221, ZNF226,
ZNF230, ZNF233, ZNF234, ZNF250, ZNF268, ZNF275, ZNF283, ZNF284, ZNF302, ZNF320, ZNF345, ZNF383, ZNF385C, ZNF391, ZNF404, ZNF408, ZNF420, ZNF461, ZNF468, ZNF483, ZNF491, ZNF511, ZNF516, ZNF527, ZNF536,
ZNF543, ZNF554, ZNF561, ZNF569, ZNF570, ZNF573, ZNF579, ZNF580, ZNF581, ZNF585B, ZNF593, ZNF608, ZNF609, ZNF638, ZNF664, ZNF669, ZNF675, ZNF687, ZNF689, ZNF718, ZNF724, ZNF765, ZNF790, ZNF793, ZNF814,
ZNF829, ZNF839, ZNF84, ZSCAN2, ZSWIM5, ZW10, ZWILCH, ZXDB, ZYG11A

Transcription factor: ZSCAN16 (zinc finger and SCAN domain containing 16)
